Organism: Mus musculus
Source: miEAA, miRTarBase mature

microRNAs (3):
- mmu-miR-377-3p
- mmu-miR-376c-3p
- mmu-miR-342-3p

microRNA set: Zfp663
